Organism: Caenorhabditis elegans
Source: Gene Ontology annotations
Aspect: biological process
Evidence codes: IEA electronic annotation; IGI genetic interaction; IMP mutant phenotype

Genes annotated directly (7):
- cam-1 (Tyrosine-protein kinase receptor cam-1): involved in, IGI with egl-20, cwn-2 (results in movement of BDU; happens during embryo development ending in birth or egg hatching) PMID:18622031
- lin-44 (Abnormal cell lineage protein 44): involved in, IGI with egl-20 (results in movement of BDU; happens during embryo development ending in birth or egg hatching) PMID:18622031; IGI with egl-20, cwn-2, mom-2 (results in movement of BDU; happens during embryo development ending in birth or egg hatching) PMID:18622031; IEA
- egl-20 (Protein Wnt): involved in, IGI with cam-1, cwn-2 (results in movement of BDU; happens during embryo development ending in birth or egg hatching) PMID:18622031; IGI with cwn-1, cwn-2 (results in movement of BDU; happens during embryo development ending in birth or egg hatching) PMID:18622031; IGI with cwn-2, mom-2 (results in movement of BDU; happens during embryo development ending in birth or egg hatching) PMID:18622031; IGI with cwn-2, mom-2, lin-44 (results in movement of BDU; happens during embryo development ending in birth or egg hatching) PMID:18622031; 1 more
- mom-2 (Protein mom-2): involved in, IGI with egl-20, cwn-2 (results in movement of BDU; happens during embryo development ending in birth or egg hatching) PMID:18622031; IGI with egl-20, cwn-2, lin-44 (results in movement of BDU; happens during embryo development ending in birth or egg hatching) PMID:18622031
- mom-5 (Protein mom-5): involved in, IGI with lin-17 (results in movement of BDU; happens during embryo development ending in birth or egg hatching) PMID:18622031
- cwn-1 (Protein Wnt-1): involved in, IGI with egl-20, cwn-2 (results in movement of BDU; happens during embryo development ending in birth or egg hatching) PMID:18622031; IMP (results in movement of BDU; happens during embryo development ending in birth or egg hatching) PMID:18622031; IEA
- cwn-2 (Protein Wnt-2): involved in, IGI with egl-20, cam-1 (results in movement of BDU; happens during embryo development ending in birth or egg hatching) PMID:18622031; IGI with egl-20, cwn-1 (results in movement of BDU; happens during embryo development ending in birth or egg hatching) PMID:18622031; IGI with egl-20, mom-2 (results in movement of BDU; happens during embryo development ending in birth or egg hatching) PMID:18622031; IGI with egl-20, mom-2, lin-44 (results in movement of BDU; happens during embryo development ending in birth or egg hatching) PMID:18622031; 1 more

GO term: interneuron migration
The orderly movement of an interneuron from one site to another.
Identifier: GO:1904936
Synonyms: inter neuron migration; inter-neuron migration
Parent terms: is a neuron migration
